# Jakmip2

Organism: Mus musculus
Source: miEAA, miRTarBase mature

microRNAs (7):
mmu-miR-30e-5p, mmu-miR-335-3p, mmu-miR-340-5p, mmu-miR-3470a, mmu-miR-5101, mmu-miR-758-3p, mmu-miR-9-5p
